Set: kidney diseases
Species: Homo sapiens
Database: Harmonizome dataset GAD Gene-Disease Associations
Set type: disease
Association: gene-disease associations curated from genetic association studies
Measurement: genetic association by data aggregation from genome-wide association and other genetic association studies

Genes (83):
AGTR1, PIGG, MYH9, CDH4, LILRA1, PNLDC1, ALOX5, AKAP12, LAMA3, CDYL2, HNF1A, TCF7L2, AGT, SHROOM3, OGDHL, MTHFR, POU2F2, ICAM1, IL6, ACSS1, HNF1B, COLEC11, TBCD, ATL1, ROR2,
MARCHF10, CMA1, WNT3, PTPRN2, IL10, ABCB1, RYR2, BMP2K, MYO7B, LIPC, FAM13A, TBX2, TFDP2, LARGE2, IFNG, CEP89, LPL, JPH3, CYP3A5, ACSS3, IL4, WNK2, ACOT7, PXDN, VDR,
TGFB1, TBL3, NPHS1, TNF, ACE, GCKR, WDR37, NADSYN1, SLC22A2, PCSK2, NAT8, SLC34A1, POLR1D, ZNF618, CYP3A4, ITPK1, PRKAG2, PITRM1, F10, ARVCF, HIBADH, DAB2, PTPRT, NPHS2, EMC8,
COL23A1, IL2, TRAPPC9, SS18L1, TFF1, PIP5K1B, ERGIC1, PON1
